pyridine nucleotide metabolic process
Homo sapiens, Harmonizome dataset GO Biological Process Annotations 2015

The chemical reactions and pathways involving a pyridine nucleotide, a nucleotide characterized by a pyridine derivative as a nitrogen base. (Gene Ontology, GO_0019362)

Link: http://amigo.geneontology.org/amigo/term/GO:0019362
Set type: biological process

Genes (53):
- AFMID (arylformamidase)
- ALDOB (aldolase, fructose-bisphosphate B)
- ASPDH (aspartate dehydrogenase domain containing)
- CYB5R4 (cytochrome b5 reductase 4)
- DCXR (dicarbonyl and L-xylulose reductase)
- FMO1 (flavin containing dimethylaniline monoxygenase 1)
- FMO2 (flavin containing dimethylaniline monoxygenase 2)
- G6PD (glucose-6-phosphate dehydrogenase)
- GCK (glucokinase)
- GLYR1 (glyoxylate reductase 1 homolog)
- GPD1 (glycerol-3-phosphate dehydrogenase 1)
- GPD1L (glycerol-3-phosphate dehydrogenase 1 like)
- H6PD (hexose-6-phosphate dehydrogenase/glucose 1-dehydrogenase)
- HAAO (3-hydroxyanthranilate 3,4-dioxygenase)
- HIBADH (3-hydroxyisobutyrate dehydrogenase)
- IDH1 (isocitrate dehydrogenase (NADP(+)) 1)
- IDH3B (isocitrate dehydrogenase (NAD(+)) 3 non-catalytic subunit beta)
- KCNAB2 (potassium voltage-gated channel subfamily A regulatory beta subunit 2)
- KMO (kynurenine 3-monooxygenase)
- KYNU (kynureninase)
- LDHB (lactate dehydrogenase B)
- MDH1 (malate dehydrogenase 1)
- MDH2 (malate dehydrogenase 2)
- ME1 (malic enzyme 1)
- NADK (NAD kinase)
- NADK2 (NAD kinase 2, mitochondrial)
- NADSYN1 (NAD synthetase 1)
- NAMPT (nicotinamide phosphoribosyltransferase)
- NAPRT (nicotinate phosphoribosyltransferase)
- NAXD (NAD(P)HX dehydratase)
- NAXE (NAD(P)HX epimerase)
- NMNAT1 (nicotinamide nucleotide adenylyltransferase 1)
- NMNAT2 (nicotinamide nucleotide adenylyltransferase 2)
- NMNAT3 (nicotinamide nucleotide adenylyltransferase 3)
- NMRK1 (nicotinamide riboside kinase 1)
- NMRK2 (nicotinamide riboside kinase 2)
- NOX1 (NADPH oxidase 1)
- NUDT12 (nudix hydrolase 12)
- OGDH (oxoglutarate dehydrogenase)
- PCK2 (phosphoenolpyruvate carboxykinase 2, mitochondrial)
- PGD (phosphogluconate dehydrogenase)
- PGLS (6-phosphogluconolactonase)
- PNP (purine nucleoside phosphorylase)
- PTGIS (prostaglandin I2 synthase)
- PTGS2 (prostaglandin-endoperoxide synthase 2)
- QPRT (quinolinate phosphoribosyltransferase)
- RPE (ribulose-5-phosphate-3-epimerase)
- RPEL1 (ribulose-5-phosphate-3-epimerase like 1)
- RPIA (ribose 5-phosphate isomerase A)
- TALDO1 (transaldolase 1)
- TKT (transketolase)
- TP53I3 (tumor protein p53 inducible protein 3)
- TPI1 (triosephosphate isomerase 1)
